Organism: Rattus norvegicus
Source: SMPDB, Enrichment Map gene sets
Note: members projected from human orthologs

Genes (2):
- Flt1 (Fms related receptor tyrosine kinase 1)
- Vegfa (vascular endothelial growth factor A)

Pathway: Bevacizumab Action Pathway
Identifier: SMP0000420
